# Acyl-CoA thioesterases (ACOT)

Organism: Homo sapiens
Source: HGNC gene groups

References: PMID:16103133.

Members (10):
- ACOT1 (acyl-CoA thioesterase 1)
- ACOT11 (acyl-CoA thioesterase 11)
- ACOT12 (acyl-CoA thioesterase 12)
- ACOT13 (acyl-CoA thioesterase 13)
- ACOT2 (acyl-CoA thioesterase 2)
- ACOT4 (acyl-CoA thioesterase 4)
- ACOT6 (acyl-CoA thioesterase 6)
- ACOT7 (acyl-CoA thioesterase 7)
- ACOT8 (acyl-CoA thioesterase 8)
- ACOT9 (acyl-CoA thioesterase 9)

Identifier: HGNC group 41
Parent terms: subgroup of Thioesterase superfamily (THEM)
